Organism: Mus musculus (genes given as human orthologs)
Source: Harmonizome dataset MPO Gene-Phenotype Associations
Set type: phenotype
Association: gene-phenotype associations from phenotyping studies of knockout mice
Measurement: association by various assays depending on phenotype

Genes (34):
- AP3D1 (adaptor related protein complex 3 subunit delta 1)
- ATG4B (autophagy related 4B cysteine peptidase)
- ATP6V0A4 (ATPase H+ transporting V0 subunit a4)
- BDNF (brain derived neurotrophic factor)
- BLOC1S4 (biogenesis of lysosomal organelles complex 1 subunit 4)
- BLOC1S5 (biogenesis of lysosomal organelles complex 1 subunit 5)
- BLOC1S6 (biogenesis of lysosomal organelles complex 1 subunit 6)
- CDH23 (cadherin related 23)
- CYBA (cytochrome b-245 alpha chain)
- FGF3 (fibroblast growth factor 3)
- FOXI1 (forkhead box I1)
- GFI1 (growth factor independent 1 transcriptional repressor)
- GRID2 (glutamate ionotropic receptor delta type subunit 2)
- HMX2 (H6 family homeobox 2)
- LHFPL5 (LHFPL tetraspan subfamily member 5)
- LOC102723475 (potassium voltage-gated channel subfamily E regulatory subunit 1B)
- MYO15A (myosin XVA)
- MYO6 (myosin VI)
- MYO7A (myosin VIIA)
- NDUFS4 (NADH:ubiquinone oxidoreductase subunit S4)
- NEUROD1 (neuronal differentiation 1)
- NOX3 (NADPH oxidase 3)
- NOXO1 (NADPH oxidase organizer 1)
- OTOG (otogelin)
- OTOP1 (otopetrin 1)
- PCDH15 (protocadherin related 15)
- S1PR2 (sphingosine-1-phosphate receptor 2)
- SELE (selectin E)
- SELP (selectin P)
- SLC12A2 (solute carrier family 12 member 2)
- SLC26A4 (solute carrier family 26 member 4)
- TBX1 (T-box transcription factor 1)
- TBX10 (T-box transcription factor 10)
- TMIE (transmembrane inner ear)

Gene set: head tilt
condition in which the portion of the body containing the brain and organs of sight, hearing, taste, and smell lists to the side (Mammalian Phenotype Ontology, MP_0005191)
Link: http://www.informatics.jax.org/searches/Phat.cgi?id=MP:0005191
